# loss of asymmetry ASE WBPhenotype:0001660

Organism: Caenorhabditis elegans
Source: WormEnrichr library Phenotypes WormBase 2018
Set type: genes associated with a phenotype

Genes (22):
- cog-1 (Homeobox domain-containing protein)
- lsy-12 (Histone acetyltransferase lsy-12)
- lin-59 (putative histone-lysine N-methyltransferase lin-59)
- lsy-20
- lim-6 (LIM/homeobox protein lim-6)
- lsy-27 (Zinc finger protein lsy-27)
- mdss-1 (Recep_L_domain domain-containing protein)
- rbbp-5 (Retinoblastoma-binding protein homolog 5)
- kvs-2 (BTB domain-containing protein)
- ceh-36 (Homeobox protein ceh-36)
- lsy-2 (Zinc finger protein lsy-2)
- che-1 (C2H2-type domain-containing protein;Transcription factor che-1)
- lsy-6 (ncRNA)
- nhr-67 (Nuclear hormone receptor family member nhr-67)
- lin-49 (Protein lin-49)
- fozi-1 (Formin-homology and zinc finger domains protein 1)
- C55B7.13 (ncRNA)
- R03C1.6 (ncRNA)
- die-1 (C2H2-type domain-containing protein)
- unc-37 (Transcription factor unc-37)
- lsy-22 (STI1 domain-containing protein)
- C08F8.10 (ncRNA)
